Organism: Homo sapiens
Source: Harmonizome dataset GO Biological Process Annotations
Set type: biological process
Association: gene-biological process associations from curated gene annotations
Measurement: association by literature curation

Genes (9):
- CARM1 (coactivator associated arginine methyltransferase 1)
- PRMT2 (protein arginine methyltransferase 2)
- PRMT7 (protein arginine methyltransferase 7)
- PRMT3 (protein arginine methyltransferase 3)
- PRMT8 (protein arginine methyltransferase 8)
- PRMT1 (protein arginine methyltransferase 1)
- FBXO11 (F-box protein 11)
- PRMT6 (protein arginine methyltransferase 6)
- PRMT5 (protein arginine methyltransferase 5)

Gene set: peptidyl-arginine n-methylation
The addition of a methyl group onto a nitrogen atom of an arginine residue in a protein. (Gene Ontology, GO_0035246)
Link: http://amigo.geneontology.org/amigo/term/GO:0035246
